Organism: Caenorhabditis elegans
Source: WormEnrichr library Phenotypes WormBase 2018
Set type: genes associated with a phenotype

Genes (54):
unc-37, wee-1.3, let-92, npp-13, sep-1, stip-1, mat-1, rsr-1, tlf-1, cpg-2, gbf-1, air-2, spt-16, cpl-1, plk-1, acox-1.2, cye-1, cyl-1, nhr-31, cdc-25.2, cdk-1, smgl-2, npp-3, rmd-1, dib-1,
erh-2, lsy-22, cyb-3, emb-1, rbx-1, let-324, cyh-1, cpg-1, pdha-1, nxt-1, sqv-5, apc-11, tbb-2, spk-1, mog-5, chk-1, hcp-2, gna-2, atl-1, nspa-11, klp-17, klp-16, rad-51, smgl-1, syf-3,
mcm-5, cyk-3, spd-3, tsr-1

Gene set: early embryonic lethal WBPhenotype:0001100
